Compound: FINGOLIMOD
Species: Homo sapiens
Database: Probes & Drugs

Targets (14):
- CERS2 (ceramide synthase 2): cellular pActivity 5.43
- DRD3 (dopamine receptor D3): antagonist
- GPR183 (G protein-coupled receptor 183): cellular pActivity 5.38
- HDAC1 (histone deacetylase 1): inhibitor
- KCNJ5 (potassium inwardly rectifying channel subfamily J member 5): agonist
- S1PR1 (sphingosine-1-phosphate receptor 1): agonist, modulator; biochemical pActivity 6.08; cellular pActivity 7.2
- S1PR2 (sphingosine-1-phosphate receptor 2): binding agent, agonist; drug target
- S1PR3 (sphingosine-1-phosphate receptor 3): modulator; biochemical pActivity 8.52; cellular pActivity 5.6
- S1PR4 (sphingosine-1-phosphate receptor 4): modulator; biochemical pActivity 9.52
- S1PR5 (sphingosine-1-phosphate receptor 5): agonist, modulator; biochemical pActivity 5.68; cellular pActivity 5.59
- SGPL1 (sphingosine-1-phosphate lyase 1): biochemical pActivity 4.28; cellular pActivity 4.77
- SPHK1 (sphingosine kinase 1): inhibitor
- TNNC1 (troponin C1, slow skeletal and cardiac type): biochemical pActivity 5.21
- TRPM7 (transient receptor potential cation channel subfamily M member 7): inhibitor; biochemical pActivity 6.14; cellular pActivity 6.14
